# proton-transporting ATP synthase complex

Organism: Pseudomonas aeruginosa PAO1
Source: Gene Ontology annotations
Aspect: cellular component
Evidence codes: IBA biological aspect of ancestor; IEA electronic annotation

A proton-transporting two-sector ATPase complex that catalyzes the phosphorylation of ADP to ATP during oxidative phosphorylation. The complex comprises a membrane sector (F0) that carries out proton transport and a cytoplasmic compartment sector (F1) that catalyzes ATP synthesis by a rotational mechanism; the extramembrane sector (containing 3 a and 3 b subunits) is connected via the d-subunit to the membrane sector by several smaller subunits. Within this complex, the g and e subunits and the 9-12 c subunits rotate by consecutive 120 degree angles and perform parts of ATP synthesis. This movement is driven by the hydrogen ion electrochemical potential gradient.

Genes annotated directly (3):
- PA1697 (type III secretion system ATPase): part of, IBA
- atpH (ATP synthase subunit delta): part of, IBA
- fliI (flagellum-specific ATP synthase): part of, IBA

Genes annotated directly: part of, IEA; IBA (7):
- atpC (ATP synthase subunit epsilon)
- atpB (ATP synthase subunit A)
- atpG (ATP synthase subunit gamma)
- atpE (ATP synthase subunit C)
- atpF (ATP synthase subunit B)
- atpA (ATP synthase subunit alpha)
- atpD (ATP synthase subunit beta)

Identifier: GO:0045259
Synonyms: F1-F0 complex; hydrogen-translocating F-type ATPase complex; hydrogen-transporting ATP synthase complex
Parent terms: is a proton-transporting two-sector ATPase complex; is a cation channel complex; is a respiratory chain complex; is a catalytic complex
